Williopsis saturnus: curated Gene Ontology annotations
Source: UniProt-GOA
Evidence codes: ISS sequence or structural similarity

mitochondrial inner membrane (cellular component, GO:0005743)
- COX2 (Cytochrome c oxidase subunit 2): located in, ISS

cytochrome-c oxidase activity (molecular function, GO:0004129)
- COX2: enables, ISS
